titin Z domain binding
Rattus norvegicus, Gene Ontology annotations

Binding to a titin Z protein domain, which recognizes and binds to the C-terminal calmodulin-like domain of alpha-actinin-2 (Act-EF34), adopts a helical structure, and binds in a groove formed by the two planes between the helix pairs of Act-EF34.

Identifier: GO:0070080
Synonyms: Z repeat domain binding
Parent terms: is a protein domain specific binding
Aspect: molecular function
Evidence codes: IEA electronic annotation; ISO sequence orthology

Genes annotated directly (2):
- Tcap (titin-cap): enables, ISO
- Actn2 (actinin alpha 2): enables, IEA; ISO
